silver ion transmembrane transporter activity
Homo sapiens, Gene Ontology annotations

Enables the transfer of silver (Ag+) ions from one side of a membrane to the other.

Identifier: GO:0015080
Synonyms: silver transporter activity
Parent terms: is a transition metal ion transmembrane transporter activity
Aspect: molecular function
Evidence codes: IDA direct assay; IEA electronic annotation; ISS sequence or structural similarity

Genes annotated directly (1):
- SLC31A1 (solute carrier family 31 member 1): enables, IDA PMID:20569931; ISS; IEA
